Organism: Homo sapiens
Source: Enrichr library COMPARTMENTS Curated 2025
Set type: proteins located in a subcellular compartment
Resource: https://compartments.jensenlab.org/Search

Genes (37):
CARD10, CD53, LGALS3, SOCS6, VAV3, DUSP3, MYH9, HLA-DRB1, GZMB, IL4I1, SPNS1, LCK, CD81, SCRIB, CORO1A, SKAP1, GZMA, CARD11, PTPRJ, CD37, NEDD9, ZNF395, CD6, SNX27, DLG1,
PDCD6IP, CRTAM, CRACR2A, STX7, STOML2, NPTN, FYB2, SCIMP, EZR, HLA-DRA, ALCAM, ATP2B1

Gene set: IMMUNOLOGICAL SYNAPSE
